Organism: Homo sapiens
Source: MSigDB 2026.2.Hs, positional gene sets

Members (13):
VPS35, DNAJA2, CKBP1, DNAJA2-DT, GPT2, ORC6, HDIP1, RAB43P1, RNU6-845P, SHCBP1, MYLK3, RAB31P1, ANKRD26P1

Gene set: chr16q11
Ensembl 116 genes in cytogenetic band chr16q11
Exact source: Ensembl 116 human gene annotation on the GRCh38.p14 reference chromosomes only.
